Organism: Homo sapiens
Source: Alliance of Genome Resources disease annotations
Evidence codes: IAGP association of genotype and phenotype

Associated genes (1):
- TARS2 (threonyl-tRNA synthetase 2, mitochondrial): implicated, IAGP

Disease: combined oxidative phosphorylation deficiency 21
A combined oxidative phosphorylation deficiency characterized either by onset within the first months of life of severe hypotonia, failure to thrive, epilepsy, and early death or by onset after 6 months of life with a milder course and longer survival that has material basis in homozygous or compound heterozygous mutation in the TARS2 gene on chromosome 1q21.2.
Identifier: DOID:0111465
Synonyms: COMBINED OXIDATIVE PHOSPHORYLATION DEFECT TYPE 21; COXPD21
Parent terms: is a autosomal recessive disease; is a combined oxidative phosphorylation deficiency
